Immunoglobulin superfamily domain containing
Homo sapiens, HGNC gene groups

The immunoglobulin superfamily (IgSF) is a large group of cell surface and soluble proteins that are involved in the recognition, binding, or adhesion processes of cells. Molecules are categorized as members of this superfamily based on shared structural features with immunoglobulins (also known as antibodies); they all possess a domain known as an immunoglobulin domain or fold. Members of the IgSF include cell surface antigen receptors, co-receptors and co-stimulatory molecules of the immune system, molecules involved in antigen presentation to lymphocytes, cell adhesion molecules, certain cytokine receptors and intracellular muscle proteins. They are commonly associated with roles in the immune system. References: PMID:9417933.

Identifier: HGNC group 589
Child terms with annotated genes: V-set domain containing (175); C1-set domain containing (42); C2-set domain containing (40); I-set domain containing (161); Immunoglobulin like domain containing (173)

V-set domain containing (175):
ACAN, ADORA3, ALCAM, AMIGO1, AXL, BCAM, BCAN, BTN1A1, BTN2A1, BTN2A2, BTN3A1, BTN3A2, BTN3A3, BTNL10P, BTNL2, BTNL3, BTNL8, BTNL9, CADM1, CADM2, CADM3, CADM4, CD101, CD2, CD226,
CD274, CD276, CD28, CD300A, CD300C, CD300E, CD300H, CD300LB, CD300LD, CD300LF, CD300LG, CD33, CD4, CD48, CD7, CD79A, CD79B, CD80, CD83, CD86, CD8A, CD8B, CD8B2, CEACAM1, CEACAM16,
CEACAM18, CEACAM19, CEACAM21, CEACAM3, CEACAM4, CEACAM5, CEACAM6, CEACAM7, CEACAM8, CLMP, CRTAM, CTLA4, CXADR, DSCAM, DSCAML1, ERMAP, ESAM, F11R, FAM187A, FCAMR, FCMR, FLT1, GPA33, HAPLN1, HAPLN2,
HAPLN3, HAPLN4, HAVCR1, HAVCR2, HEPACAM, HEPACAM2, HHLA2, ICOSLG, IGLON5, IGSF11, IGSF21, IGSF3, IGSF6, IGSF8, IGSF9B, JAM2, JAM3, JAML, KDR, LY6G6F, MCAM, MOG, MPZ, MPZL1, MPZL2,
MPZL3, MXRA8, NCAN, NCR2, NCR3, NECTIN1, NECTIN2, NECTIN3, NECTIN4, NPHS1, PDCD1, PIGR, PILRA, PILRB, PSG1, PSG11, PSG2, PSG3, PSG4, PSG5, PSG6, PSG7, PSG8, PSG9, PTGFRN,
PVR, SCN1B, SCN2B, SCN3B, SCN4B, SEMA3D, SIGLEC1, SIGLEC10, SIGLEC11, SIGLEC12, SIGLEC14, SIGLEC15, SIGLEC16, SIGLEC5, SIGLEC6, SIGLEC7, SIGLEC8, SIGLEC9, SIRPA, SIRPB1, SIRPB2, SIRPD, SIRPG, SLAMF6, SLAMF7,
SLAMF9, TAPBPL, TIGIT, TIMD4, TMIGD2, TREM1, TREM2, TREML1, TREML2, TREML4, VCAN, VPREB1, VPREB3, VSIG1, VSIG10, VSIG2, VSIG4, VSIG8, VSIR, VSTM2A, VSTM2B, VSTM2L, VSTM4, VSTM5, VTCN1

C1-set domain containing (42):
AZGP1, B2M, CD1A, CD1B, CD1C, CD1D, CD1E, FCGRT, HFE, HHLA2, HLA-A, HLA-B, HLA-C, HLA-DMA, HLA-DMB, HLA-DOA, HLA-DOB, HLA-DPA1, HLA-DPB1, HLA-DQA1, HLA-DQA2, HLA-DQB1, HLA-DQB2, HLA-DRA, HLA-DRB1,
HLA-DRB3, HLA-DRB4, HLA-DRB5, HLA-E, HLA-F, HLA-G, IGLL1, IGLL5, MICA, MICB, MR1, NCR3LG1, SIRPA, SIRPB1, SIRPG, TAPBP, TAPBPL

C2-set domain containing (40):
AGER, ALCAM, BCAM, BTN1A1, BTN2A1, BTN2A2, BTN3A1, BTNL2, CADM1, CADM2, CADM3, CADM4, CD2, CD200R1, CD200R1L, CD22, CD274, CD276, CD4, CD80, CRTAM, ICOSLG, KIRREL1, KIRREL2, KIRREL3,
MAG, MCAM, NECTIN1, NECTIN2, NECTIN3, NECTIN4, NPHS1, PVR, SIGLEC1, SIGLEC10, SIGLEC11, SIGLEC12, SIGLEC16, TMEM25, VCAM1

I-set domain containing (161):
BOC MDGA1 HSPG2 LRFN5 MFAP3L MDGA2 UNC5B NTRK2 LRIT1 CEACAM20 PDGFRA LRFN2 IGSF11 PTPRS WFIKKN2 CDON LRIG3 FGFR2 SPEG PALLD SIGLEC1 JAM2 LRRN1 LRFN4 MYBPC2
TTN LRIT3 CEACAM5 UNC5D LRRC24 CD101 PTK7 NRG1 MYBPC1 LINGO2 IL1R1 FSTL5 WFIKKN1 NPTN PTPRD LRRN2 LRFN1 LINGO1 SIGLEC11 FLT1 PXDNL KAZALD1 MYOM3 SDK1 IGFBPL1
BSG NCAM2 OBSCN NTRK3 DSCAML1 LRRC4B MYBPHL CNTN5 IGSF22 PRTG MYBPH LRIG2 ROBO2 LSAMP SIGLEC12 KALRN IGDCC4 MYOT CLMP LRRC4 ADAMTSL1 FLT4 LRIG1 DCC LINGO4
NCAM1 LRIT2 LINGO3 MUSK KIRREL3 MXRA5 SIGLEC16 VSIG10 LRFN3 OPCML TMIGD1 ADGRA3 CADM2 ROR2 MYBPC3 MYPN MYLK L1CAM FGFR3 MFAP3 ADAMTSL3 LRRN3 ALPK3 EMB TRIO
CNTN3 KIRREL2 FGFR1 IGFN1 IGSF5 SEMA3C FGFRL1 NRCAM HEPACAM2 PXDN NRG2 ROR1 NEXN ALPK2 IL1RAPL1 SDK2 CNTN6 NEO1 KIRREL1 ROBO3 HMCN1 IGSF9 CHL1 IGDCC3 PAPLN
IGSF10 MYOM1 NTM CNTN1 DSCAM ISLR HMCN2 ROBO1 OBSL1 UNC5A LRRC4C UNC5C PDGFRB FSTL4 VSIG2 ROBO4 IL33R NECTIN3 MERTK MYOM2 CNTN2 FGFR4 PTPRM PTPRF VCAM1
IGFBP7 MAG ADGRF5 PDGFRL NFASC NEGR1 CNTN4 IGSF9B KDR SIGLEC6 TYRO3

Immunoglobulin like domain containing (173):
SIGLEC29P, FCGR1BP, KIR2DL2, SLAMF1, FCMR, SIGLEC5, MILR1, ADGRF5, IL6R, KIR3DX1, NPTN, IL1R2, KIR3DL1, SIGLEC11, LAG3, KIR2DL4, FCER1A, MUSK, ICAM5, LILRB2, IGSF23, CD22, CD33, ZPBP2, KIR3DP1,
TEK, PSG9, LAIR2, EMB, NTRK1, PTPRT, SIGLEC25P, ADGRA2, PSG3, VSTM1, LILRA6, AMIGO2, SIGLEC24P, LILRA1, SIGLEC12, KIR2DL1, FCRL3, LSR, KIR2DS4, SEMA3A, SIGLEC7, KIR2DS2, CD47, SEMA4C, NCR1,
FCGR1A, FCRLA, SIGLEC22P, FCGR2C, LILRB1, LILRB4, TARM1, PSG7, LEPR, ADAMTSL3, SIGLEC10, SEMA3B, CD244, CCDC141, ZPBP, PSG6, SIGLEC9, SIGLEC15, FCGR3A, CILP, LILRA5, FCGR3B, SIGLEC27P, LILRA4, VSIG10L,
CNTFR, KIR3DL2, MALT1, ICAM3, SEMA7A, FCRL2, KIR3DS1, GPA33, TMIGD2, A1BG, KIR2DP1, TIE1, SIGLEC6, PDCD1LG2, MMP23A, ICAM1, SIGLEC16, IL1RAPL2, SEMA4D, SEMA3E, SIGLEC20P, GP6, SIGLECL1, SIGLEC31P, CD96,
SIGLEC30P, FCRL4, LILRB5, FLT3, IL12B, PTPRK, CD160, PSG11, KIR2DL5B, FCRL5, PSG10P, FCRLB, PECAM1, SEMA3F, SIGLEC18P, SIGLEC28P, MADCAM1, SIGLEC17P, PSG1, SLAMF8, AMIGO3, MMP23B, IGSF1, KIR2DS1, KIR2DL5A,
PSG8, KIR3DL3, KIR2DS3, CILP2, THY1, FCGR1CP, SIGLEC1, IL18BP, SEMA4G, CD84, IL11RA, CSF1R, LILRA3, SIGLEC8, LAIR1, LILRA2, CD19, LY9, PSG2, KIR2DL3, IL1RAP, KIT, FCRL1, IL36R, ICAM2,
TMEM81, IL18RAP, PSG5, OSCAR, LILRB3, CD200, FCGR2B, FCGR2A, BSG, SIGIRR, SEMA3G, ICAM4, KIR2DS5, PSG4, SIGLEC14, IL18R1, ISLR2, BTLA, FCRL6, SIGLEC21P, FCAR, MAG, SIGLEC26P
